GO Molecular Function Annotations 2015
Organism: Homo sapiens
Source: Harmonizome

sn-glycerol-3-phosphate:ubiquinone oxidoreductase activity: GPD2
  Catalysis of the reaction: sn-glycerol 3-phosphate + a ubiquinone = glycerone phosphate + a ubiquinol. (Gene Ontology, GO_0052590)
alanine-glyoxylate transaminase activity: AGXT, AGXT2
  Catalysis of the reaction: L-alanine + glyoxylate = pyruvate + glycine. (Gene Ontology, GO_0008453)
glutamine n-acyltransferase activity: GLYATL1
  Catalysis of the reaction: acyl-CoA + L-glutamine = CoA + N-acyl-L-glutamine. (Gene Ontology, GO_0047946)
histamine receptor activity: HRH1, HRH2, HRH3, HRH4, HTR6, ZNF219
  Combining with histamine to initiate a change in cell activity. Histamine is a physiologically active amine, found in plant and animal tissue and released from mast cells as part of an allergic reaction in humans. (Gene Ontology, GO_0004969)
nadh binding: CRYZ, QDPR
  Interacting selectively and non-covalently with the reduced form, NADH, of nicotinamide adenine dinucleotide, a coenzyme involved in many redox and biosynthetic reactions. (Gene Ontology, GO_0070404)
sterol 14-demethylase activity: CYP51A1
  Catalysis of the reaction: obtusifoliol + 3 O2 + 3 NADPH + 3 H+ = 4-alpha-methyl-5-alpha-ergosta-8,14,24(28)-trien-3-beta-ol + formate + 3 NADP+ + 3 H2O. (Gene Ontology, GO_0008398)
glucan 1,4-alpha-glucosidase activity: MGAM
  Catalysis of the hydrolysis of terminal (1->4)-linked alpha-D-glucose residues successively from non-reducing ends of the chains with release of beta-D-glucose. (Gene Ontology, GO_0004339)
protoporphyrinogen oxidase activity: PPOX
  Catalysis of the reaction: protoporphyrinogen IX + acceptor = protoporphyrin IX + reduced acceptor. (Gene Ontology, GO_0070818)
prolactin-releasing peptide receptor binding: PRLH
  Interacting selectively and non-covalently with a prolactin-releasing peptide receptor. (Gene Ontology, GO_0031861)
purine-specific nucleoside:sodium symporter activity: SLC28A3
  Catalysis of the transfer of a solute or solutes from one side of a membrane to the other according to the reaction: purine(out) + Na+(out) = nucleoside(in) + Na+(in). (Gene Ontology, GO_0015390)
2-(3-amino-3-carboxypropyl)histidine synthase activity: DPH2
  Catalysis of the reaction S-adenosyl-L-methionine + L-histidine-[translation elongation factor 2] = S-methyl-5-thioadenosine + 2-[(3S)-3-amino-3-carboxypropyl]-L-histidine-[translation elongation factor 2]. (Gene Ontology, GO_0090560)
spermidine:oxygen oxidoreductase (3-aminopropanal-forming) activity: PAOX
  Catalysis of the reaction: H(2)O + O(2) + spermidine = 3-aminopropanal + H(2)O(2) + putrescine. (Gene Ontology, GO_0052902)
1,5-anhydro-d-fructose reductase activity: AKR1E2
  Catalysis of the reaction: 1,5-anhydro-D-glucitol + NADP(+) = 1,5-anhydro-D-fructose + H(+) + NADPH. (Gene Ontology, GO_0050571)
thiol oxidase activity: GFER, QSOX1, QSOX2
  Catalysis of the reaction: 4 R'C(R)SH + O2 = 2 R'C(R)S-S(R)CR' + 2 H2O. (Gene Ontology, GO_0016972)
25-hydroxycholecalciferol-24-hydroxylase activity: CYP24A1
  Catalysis of the hydroxylation of C-24 of 25-hydroxycholecalciferol (25-hydroxyvitamin D3) to form 24(R),25-dihydroxycholecalciferol. (Gene Ontology, GO_0008403)
pantetheine hydrolase activity: VNN1, VNN2, VNN3P
  Catalysis of the reaction: (R)-pantetheine + H(2)O = (R)-pantothenate + cysteamine. (Gene Ontology, GO_0017159)
vitamin d3 25-hydroxylase activity: CYP27A1, CYP2R1, CYP3A4
  Catalysis of the reaction: vitamin D3 + NADPH + H+ + O2 = calcidiol + NADP+ + H2O. (Gene Ontology, GO_0030343)
ribonuclease mrp activity: POP1, POP4
  Catalysis of the site-specific cleavage of RNA by a catalytic RNA-mediated mechanism; substrates include the A3 site in the ITS1 of pre-rRNA. (Gene Ontology, GO_0000171)
[acyl-carrier-protein] s-acetyltransferase activity: FASN
  Catalysis of the reaction: acetyl-CoA + [acyl-carrier protein] = CoA + acetyl-[acyl-carrier protein]. (Gene Ontology, GO_0004313)
trna dihydrouridine synthase activity: DUS1L, DUS2, DUS3L, DUS4L
  Catalysis of the reaction: tRNA-uracil + acceptor = tRNA-dihydrouridine + reduced acceptor. (Gene Ontology, GO_0017150)
peptide-glutamate-n-acetyltransferase activity: NAA10, NAA11
  Catalysis of the reaction: acetyl-CoA + N-terminal L-glutamate in peptide = CoA + N-acetyl-L-glutamate-peptide. (Gene Ontology, GO_1990190)
o-fucosylpeptide 3-beta-n-acetylglucosaminyltransferase activity: LFNG, MFNG, RFNG
  Catalysis of the transfer of a beta-D-GlcNAc residue from UDP-D-GlcNAc to the fucose residue of a fucosylated protein acceptor. (Gene Ontology, GO_0033829)
glucosamine-6-phosphate deaminase activity: GNPDA1, GNPDA2
  Catalysis of the reaction: D-glucosamine 6-phosphate + H(2)O = beta-D-fructose 6-phosphate + NH(4)(+). (Gene Ontology, GO_0004342)
phosphoacetylglucosamine mutase activity: PGM3
  Catalysis of the reaction: N-acetyl-alpha-D-glucosamine 1-phosphate = N-acetyl-D-glucosamine 6-phosphate. (Gene Ontology, GO_0004610)
orexin receptor activity: HCRTR1, HCRTR2
  Combining with orexin to initiate a change in cell activity. (Gene Ontology, GO_0016499)
polymeric immunoglobulin receptor activity: PIGR
  Combining with a J-chain-containing polymeric immunoglobulin of the IgA or IgM isotypes via the Fc region, and transmitting the signal from one side of the membrane to the other to initiate a change in cell activity. (Gene Ontology, GO_0001792)
phenethylamine:oxygen oxidoreductase (deaminating) activity: AOC2, AOC3
  Catalysis of the reaction: phenylethylamine + O2 + H2O = phenylacetaldehyde + NH3 + hydrogen peroxide + H+. (Gene Ontology, GO_0052596)
mannosyl-oligosaccharide glucosidase activity: MOGS
  Catalysis of the exohydrolysis of the non-reducing terminal glucose residue in the mannosyl-oligosaccharide Glc(3)Man(9)GlcNAc(2). (Gene Ontology, GO_0004573)
adenine phosphoribosyltransferase activity: APRT
  Catalysis of the reaction: AMP + diphosphate = adenine + 5-phospho-alpha-D-ribose 1-diphosphate. (Gene Ontology, GO_0003999)
phosphorylase activity: GDPGP1, MTAP, PYGB, PYGL, PYGM, TYMP
  Catalysis of the reaction: 1,4-alpha-D-glucosyl(n) + phosphate = 1,4-alpha-D-glucosyl(n-1) + alpha-D-glucose 1-phosphate. The name should be qualified in each instance by adding the name of the natural substrate, e.g. maltodextrin phosphorylase, starch phosphorylase, glycogen phosphorylase. (Gene Ontology, GO_0004645)
